GO term: nucleotide-binding oligomerization domain containing 1 signaling pathway
Species: Macaca mulatta
Database: Gene Ontology annotations
Description: The series of molecular signals initiated by the binding of a ligand (such as a bacterial peptidoglycan) to a cytoplasmic nucleotide-binding oligomerization domain containing 1 (NOD1) protein receptor, and ending with regulation of a downstream cellular process.
Identifier: GO:0070427
Synonyms: NOD1 signaling pathway; nucleotide-binding oligomerization domain containing 1 signalling pathway
Parent terms: is a nucleotide-binding domain, leucine rich repeat containing receptor signaling pathway
Aspect: biological process
Evidence codes: IEA electronic annotation

Genes annotated directly (3):
- NOD1 (nucleotide binding oligomerization domain containing 1): involved in, IEA
- RIPK2 (receptor interacting serine/threonine kinase 2): involved in, IEA
- XIAP (X-linked inhibitor of apoptosis): involved in, IEA
